GO term: positive regulation of neuromuscular synaptic transmission
Species: Macaca mulatta
Database: Gene Ontology annotations
Description: Any process that activates or increases the frequency, rate or extent of neuromuscular synaptic transmission.
Identifier: GO:1900075
Parent terms: is a positive regulation of synaptic transmission; is a regulation of neuromuscular synaptic transmission
Regulates: positively regulates neuromuscular synaptic transmission
Aspect: biological process
Evidence codes: IBA biological aspect of ancestor

Genes annotated directly (1):
- RAPSN (receptor associated protein of the synapse): involved in, IBA
